# MAZ (MYC associated zinc finger protein)

Organism: Homo sapiens
Source: ChEA3 tissue library, urinary
Content: genes co-expressed with the factor in samples of this tissue

Co-expressed genes (300):
FBXL19, CDT1, POLD1, PELP1, SETD1A, CBX2, EN2, CERS1, KHSRP, NKX3-2, RBM10, SP9, MDC1, NKX2-5, DHX30, RNF40, FZD9, ADAM11, LBX1, UBE2O, ISL2, ZNF629, ZNF689, GRK6, PRMT5,
DLX4, MCM7, TRIM28, GEMIN4, DNAAF5, SENP3, GBX1, ZNF768, XRCC3, GATA4, EDC4, TOMM40, MCM2, NPAS1, TCOF1, NOC2L, CHAF1A, FOXB1, BCOR, REEP2, ZNF282, DPYSL5, KIF7, KCNJ4, MED24,
EDC3, SUV39H1, MANEAL, RAC3, H2AX, IGF2BP1, GTF3C5, DPF1, DLX2, MTA1, UHRF1, PLK1, LHX2, HCFC1, EMILIN3, PRMT2IP, CENPV, E2F1, ENTR1, DDX54, SSRP1, ESPL1, MEN1, MCM5, PRRT4,
KIF22, ENTREP3, CASKIN1, TAF5L, CSK, PARP1, MYBBP1A, LRFN1, CDC25A, CDX2, GTPBP3, SLAIN1, CTB-50L17.10, TELO2, HES4, HMX1, STRN4, KATNB1, PRR14, CDK2, KDM5C, DVL2, PDXP, DIPK1B, LLGL1,
RADIL, PPP5C, PAGR1, TTLL12, HIC2, TIMELESS, TEDC2, WDR5, SLC35F1, PRRC2A, LINC02693, FOXO3B, RAVER1, YY1, JPH3, CDK16, MYBL2, UBE2S, EPHA8, RPS15, THOP1, DHX37, RAD54L, DIRAS1, ADAT3,
FOXD3, IRF2BP1, HOXA11, SPINDOC, TMEM201, MAPK8IP2, PFAS, NCAPD3, ZNF48, UTF1, RCC2, PRCC, CFAP119, MRPS2, BRSK2, PKMYT1, FARSA, DUS3L, ZBTB12, FAM53C, PPP4C, MBD3, ESS2, DAXX, NUP188,
AMH, CDC45, FBL, RCC1, DHFR, KCNB2, INCENP, CSNK1E, AKIRIN2, SNRPA, TP73, PRC1, SMIM45, CCNF, WDR24, ANKRD13B, BCORL1, NT5DC2, NPTX1, HASPIN, TROAP, DEAF1, PRR7, GTF3C1, ZNF777,
DNMT1, RECQL4, FOXG1, ELK1, AARS2, KCNC1, MCM3, NEUROG2, TBL3, ARHGDIA, TICRR, HIRA, TRAP1, LMNB1, PA2G4, LRP3, RNF126, PITX3, HROB, NT5C3B, U2AF2, SKOR1, TBC1D10B, PRPF8, MNX1,
DLX1, ZNF74, AXIN1, LMNB2, SMARCB1, KRI1, FOXC1, HOXD13, H1-10, PRDM13, RIMS4, SNAP47, FBRS, RFC2, HSPA14, TCF3, MCM6, FOXK2, DCLRE1B, CDCA5, TLX3, NLE1, PKN3, NME4, PUSL1,
ZMYND19, NUBP2, HDAC3, PPP2R5D, IPO4, SF3A2, MRPL37, GTSE1, SMOC1, MKS1, MCM4, RRP7A, CCDC86, FXR2, ORC1, FOXD1, RPS10, NOP14, NOP2, CARM1, EIF3B, AGBL5, KMT5A, SF3A1, RRM1,
PHF13, GPSM1, POU4F1, ARHGDIG, NOC4L, FANCE, MLST8, CKB, MCRS1, POLD2, NKX2-8, TMEM121, CHERP, TIGD3, WASF1, EXO1, BRD2, USP39, RPL18, WNT11, EEF2, HNRNPL, RASL10B, SCAF1, SGTA,
ZNF512B, PANK4, KRT18P17, BARHL2, GTF3C2, HTR6, POLA2, EIF3G, HIRIP3, POLRMT, RFC5, EXOSC10, ATAD3A, USP22, VGLL2, RBM42, ARRB2, ILF3, CAPN15, CAD, GATAD2A, NCAPD2, ALYREF, B3GALT6, GATA6
